Organism: Homo sapiens
Source: singleCellBase
Tissue: Colon

Markers, PMID 30270042 (1):
- S100B (S100 calcium binding protein B)

Cell type: Glial cells, Colon
Papers: Structural Remodeling of the Human Colonic Mesenchyme in Inflammatory Bowel Disease
